Transcription factor: Six2 (sine oculis-related homeobox 2) (part 2 of 4)
Species: Mus musculus
Database: UniBind robust binding sites
Method: ChIP-seq peaks with a well-placed motif match, within 1000 bases of a transcription start site; from most of the collection's experiments

Genes with a site, most supported first, continued:
Lpxn, Gm44505, Psat1, Ostf1, Nmrk1, Trpm6, ENSMUSG00000098739, Pum3, Il33, ENSMUSG00000117664, Kif20b, Hells, Tctn3, Entpd1, Marveld1, Ldb1, Neurl1a, Sfr1, 1700054A03Rik, Tcf7l2, Gm31912, ENSMUSG00000053117, ENSMUSG00000025783, ENSMUSG00000075534, Pfkfb3,
Gm37811, Tmem236, Skida1, Bmi1, Etl4, Dph7, Dpp7, Tmem250, Inpp5e, Gm20532, Agpat2, Rexo4, Sardhos, Pierce1, Gpr107, D330023K18Rik, Fubp3, Qrfp, Dpm2, St6galnac6, Nron, Gm13448, Mrrf, Rbm18, ENSMUSG00000081496,
Or12k7, Rabgap1, Zbtb26, Zbtb6, Arpc5l, Gm44027, Gm13470, Rnd3, Nmi, Stam2, ENSMUSG00000086129, Gm13572, Itgb6, Stk39, Ssb, Gm13632, Wipf1, Hoxd12, Mtx2, Gm13652, ENSMUSG00000100303, Ift70b, Ube2e3, Nckap1, ENSMUSG00000097187,
P2rx3, ENSMUSG00000110886, Pacsin3, Harbi1, Atg13, Gm13889, Alkbh3, Cat, Pax6, Pax6os1, ENSMUSG00000096764, Ivd, Ino80, Pla2g4e, ENSMUSG00000087555, Vps39, Ppip5k1, Serf2, Ctxn2, Dtwd1, Fam227b, Gabpb1, ENSMUSG00000098024, Snrpb, Spef1,
Cdc25b, Cds2, Crls1, Gm14104, Lamp5, Sptlc3, Gm11763, Thbd, Gzf1, Gm14130, Nanp, Csnk2a1, Mcts2, ENSMUSG00000079001, Gss, ENSMUSG00000085010, Mmp24os1, Rab5if, 5430405H02Rik, Chd6, Gm45447, Oser1, ENSMUSG00000099632, Elmo2, Znfx1,
Zfas1, Gm25878, ENSMUSG00000098430, Slc9a8, Gm14321, Tshz2, Bmp7, Gnasas1, ENSMUSG00000098342, ENSMUSG00000098535, Mrgbp, Prpf6, Rbis, Mtfr1, Dnajc5b, Hps3, Agtr1b, Fndc3b, Gm5148, Hspa4l, Gm38000, Foxo1, Gm20402, Dclk1, Tm4sf1,
Ccnl1, Gm17402, Schip1, Kpna4, Gm42476, Tmem131l, Lmna, Mex3a, Ssr2, Arhgef2, Ash1l, Dap3, Efna1, Mir190b, Tpm3, Tchhl1, Zfp687, ENSMUSG00000085956, Prune1, Bola1, Gm15444, H2bc21, H2ac20, ENSMUSG00000106431, Bcl9,
Sec22b, Gm15999, Phgdh, Wars2, Vangl1, ENSMUSG00000089916, Ngf, Csde1, ENSMUSG00000089075, Gm17956, Gm24223, Mov10, Ddx20, ENSMUSG00000074344, Lrif1, Gm43099, ENSMUSG00000105509, Prss12, ENSMUSG00000105784, Ank2, Gm43351, Gm42449, Gm42880, Slc39a8, Ppp3ca,
Ddit4l, H2az1, ENSMUSG00000105676, Lamtor3, Gm43689, 1110002E22Rik, 4930579F01Rik, 0610031O16Rik, Eif4e, Mir1956, Kyat3, Syde2, ENSMUSG00000105146, ENSMUSG00000106515, Gipc2, Ak5, AI115009, Fam110b, Plekhf2, Fsbp, Tmem67, Runx1t1, Cpne3, Ndufaf4, Bach2,
Pm20d2, Mob3b, Gm12371, Ubap2, Kif24, Nudt2, Dnajb5, Stoml2, Ccin, ENSMUSG00000083685, Tbc1d2, ENSMUSG00000098518, Pakap, Lpar1, Ecpas, Dnajc25, Slc31a1, Fkbp15, Alad, Pole3, 4933430I17Rik, Tle1, C630043F03Rik, Ccdc171, Cdkn2b,
Caap1, Ift74, Fggy, Cyp2j11, Itgb3bp, Gm12702, 0610043K17Rik, Dnajc6, Dynlt5, Pcsk9, Fam151a, Tmem59, Tceanc2, Gpx7, Kti12, Osbpl9, Gm12808, Stil, Gm53032, Efcab14, Ccdc17, C530005A16Rik, Urod, Hectd3, Kdm4a,
Med8, Szt2, Ppcs, Zmynd12, Sfpq, Gjb3, Zscan20, Lck, Mir8119, ENSMUSG00000077323, Gm28872, Tmem222, Gpatch3, Rsrp1, Pnrc2, Gale, Usp48, Padi2, Fblim1, Fhad1, Pdpn, Tmem274, Pik3cd, A430005L14Rik, Gm26036,
Nadk, Mib2, Samd11, Zfp804b, Napepld, Slc26a5, Srpk2, Asic3, Abcf2, Slc5a6, Atraid, Gm43312, Tnip2, Gm42867, Trmt44, Wfs1, Gm43183, Gm36017, Lap3, ENSMUSG00000029089, Gm43177, Mir6417, Sod3, Pcdh7, 4932441J04Rik,
Pgcka1, Pgm2, Gm43837, Klhl5, Lias, Rpl9, Gm42645, 9130230L23Rik, Gm43790, Uchl1, Uchl1os, Kdr, Ppat, Paics, Polr2b, Noa1, Cenpc1, ENSMUSG00000105013, Rufy3, Cox18, Ccng2, Mrpl1, Fgf5, ENSMUSG00000089809, 4930522N08Rik,
Gm9932, Gm19620, Cops4, ENSMUSG00000087786, Gm15844, Aff1, ENSMUSG00000105826, Gfi1, ENSMUSG00000090030, Pgam5, Pole, Pxmp2, C130026L21Rik, ENSMUSG00000094377, Gm14508, Gm37028, Cux2, Setd1b, Cfap251, Snrnp35, Gm42838, Tmem132c, Vkorc1l1, Bcl7b, Tmem120a,
Polr2j, Ift22, Slc12a9, Fam20c, Pdgfa, Cox19, Micall2, Mafk, Mrm2, Nudt1, Snx8, Iqce, Brat1, ENSMUSG00000097947, Slc29a4, Baiap2l1, Dmrt1i, Rps10-ps4, Gm50627, Alox5ap, Rxfp2, Fry, N4bp2l2, Stard13, Asb4,
Dlx5, Asb15, Atp6v1f, Klhdc10, ENSMUSG00000086542, Chchd3, Slc35b4, Akr1b8, Bpgm, ENSMUSG00000060411, Nup205, Ubn2, Slc37a3, Trbv3, Krabd3, Gm16630, Igf2bp3, Cycs, 5430402O13Rik, Skap2, Gm44077, Ppm1k, Abcg2, Serbp1, Kdm3a,
Atoh8, Lrrtm4, 2310069B03Rik, Zfp638, Tia1, Aak1, 2610306M01Rik, Antxr1, Gm44414, Chl1, Arl8b, Setd5, Gt(ROSA)26Sor, Cpne9, Prrt3, Irak2, Hrh1, Gm45083, Erc1, Gm44148, M6pr, Slc2a3, Grcc10, Rnu7, Tnfrsf1a,
Ybx3, Gpr19, 2810454H06Rik, Atf7ip, Gm44140, H2aj, Rerg, Mgst1, Gm7384, Rassf8, ENSMUSG00000085658, Isoc2a, Zfp444, Gm45069, Clcn4, Mir5620, Zscan18, Napa, Tmem160, Dact3, 9330104G04Rik, Polr1g, Rps19, Zfp574, Ccdc97,
Rab4b, Sptbn4, Blvrb, Zfp60, Zfp36, Gm44710, Gmfg, Fbxo17, Rinl, Actn4, Zfp84, Zfp14, Capns1, Gm26810, Upk1a, Lsm14a, ENSMUSG00000108732, Gm12781, Chst8, Gm33989, Zfp788, Zfp715, Siglecg, Ctu1, ENSMUSG00000108783,
Pnkp, Fuz, Gm45669, Kcna7, Dhdh, Ush1c, Kcnc1, Ldhc, LOC102637012, ENSMUSG00000109203, Mphosph10, Mcee, Tjp1, Tars3, Gm45102, Igf1r, Gm38584, Nr2f2, 1700011C11Rik, Gm44645, Chaserr, ENSMUSG00000069196, ENSMUSG00000104817, Fanci, Sema4b,
Ngrn, Fes, Arnt2, Gm45200, Nars2, C230038L03Rik, Chrdl2, Fchsd2, Lamtor1, Tomt, Fhip1b, Gm45885, Olfml1, Gm44773, Btbd10, Cyp2r1, Sox6, Arl6ip1, Ldaf1, ENSMUSG00000109445, Uqcrc2, Gm45112, Mettl9, ENSMUSG00000053358, Rbbp6,
ENSMUSG00000108452, Arhgap17, Sgf29, 2510046G10Rik, Ppp4c, Cdipt, Cdiptos, Prr14, Fbxl19, Kat8, Fgfr2, Plekha1, ENSMUSG00000086108, 2310057M21Rik, Nlrp6, Mir210, Fadd, Rps23rg1, Gm45074, ENSMUSG00000109551, ENSMUSG00000110245, ENSMUSG00000096957, Tubgcp3, 4931415C17Rik, Gm15347,
ENSMUSG00000089459, Smim19, Slc20a2, Gm26714, Adam3, Pomk, ENSMUSG00000109621, Gm45267, Leprotl1, Gm38414, Mtus1, Vegfc, Hpgd, Galntl6, Gm15882, Palld, Gm24580, Psd3, Sh2d4a, Gtpbp3, Calr3, 1700030K09Rik, Lsm6, Hhip, Gab1,
ENSMUSG00000109587, Mir8111, Palm3, Nacc1, Tnpo2, 4921524J17Rik, 1700051O22Rik, Gpt2, Crnde, Gnao1, Gm30606, Gm15890, Ciapin1, Coq9, Zfp319, Gins3, Cnot1, 4930513N10Rik, Slc38a7, Got2, Nae1, Ca7, Tmem208, Fbxl9, Enkd1,
4933405L10Rik, Tango6, Rpl10-ps2, Gm38318, Txnl4b, Dhx38, Zfp821, Mir1957b, Wwox, Mbtps1, Foxc2, Zfpm1, Mvd, Dpep1, Def8, Galnt2, ENSMUSG00000089745, Sipa1l2, Birc2, Arhgap42, Maml2, ENSMUSG00000111212, ENSMUSG00000111508, Chordc1, Zfp317,
Herpud2, Gm29642, Gm8106, Gm27240, Ccdc15, Gm5055, ENSMUSG00000111504, H2ax, ENSMUSG00000105072, Gm48853, Ube4a, Mpzl2, Sik3, Gm31816, Pih1d2, Nkapd1, Fdx1, Dmxl2, Hmg20a, Imp3, Neil1, Celf6, Parp6, ENSMUSG00000052143, Igdcc3,
Parp16, Rps27l, Rfx7, Klhl31, Filip1, Myo6, Ttk, Nt5e, Gm37545, ENSMUSG00000101281, ENSMUSG00000102458, Nck1, Nphp3, Gm33054, Dnajc13, Mir2136, Aste1, Nek11, Dusp7, Pcbp4, Gm28959, Ifrd2, Gm16343, Inka1, Qars1,
Nckipsd, Shisa5, Map4, Stt3b, Tgfbr2, Rbms3, Acaa1b, Exog, 4930516B21Rik, Gm34425, Gm26797, Tcaim, Sacm1l, Fyco1, Gpkow, Gm6787, 1810030O07Rik, Araf, Steep1, Zbtb33, Mcts1, Atp6ap1, Tab3, Eda, Ogt,
Magee1, Atrx, Hmgn5, Apool, Dach2, Tceal8, Rragb, Klf8, Cdkl5, Frmpd4, Mid1, G530011O06Rik, Xkr4, Prex2, Efhc1, ENSMUSG00000094926, Gm36949, Mir30a, Ogfrl1, Col9a1, Bag2, Ptpn18, Arhgef4, Smim39, Hs6st1,
Cnnm4, 4933424G06Rik, Gm33533, Gm38135, Map4k4, Gm16894, Slc9a2, Gm37623, ENSMUSG00000100269, AI597479, Tgfbrap1, Fhl2, Bivm, Wdr75, Gm28151, Slc39a10, Nemp2, Mfsd6, Inpp1, Mstn, Ccdc150, Sf3b1, Orc2, Gm15834, Casp8,
Wdr12, Gm15464, Cyp20a1, Abi2, 4933402D24Rik, ENSMUSG00000044689, ENSMUSG00000093228, Creb1, Gm28845, Pth2r, Gm29113, Bard1, Xrcc5, Tns1, Pnkd, Plcd4, Rnf25, Stk36, Cyp27a1, Zfand2b, ENSMUSG00000099204, Gm15179, Obsl1, Inha, Farsb,
ENSMUSG00000099364, Col4a4, Col4a3, Trip12, Ngef, Gm37521, Drc11, 4930434B07Rik, Cops8, Gm36970, ENSMUSG00000103978, Lrrfip1, Scly, Per2, Cops9, Ankmy1, Panct2, Gm15391, Cntnap5a, Gm17916, Gm28882, Gm28467, Gm27184, Tmem185b, Gm37745,
ENSMUSG00000101224, Cfap221, Htr5b, Lypd1, Mgat5, Gm37278, Lemd1, Blacat1, Tmcc2, Nfasc, Zbed6, Zc3h11a, Lax1, Gm37949, Csrp1, Gm37101, Dennd1b, Gm37045, Aspm, Ivns1abp, ENSMUSG00000100954, Rnf2, C230024C17Rik, Rgsl1, Mr1,
BC034090, Tdrd5, ENSMUSG00000103705, Tor3a, 4930523C07Rik, ENSMUSG00000104111, Gpr52, Pigc, Gm38304, Fmo1, Gm32391, Sft2d2, Mpzl1, Mgst3, Uhmk1, 4930500M09Rik, Nos1ap, Gm37065, Pld5, Spmip3, Adss2, Drc8, Tfb2m, Cnst, Gm36933,
Lin9, Acbd3, Gm38293, Sde2, Gm37406, Nvl, Cnih4, Dnah14, Enah, 1700047M11Rik, 1700112H15Rik, Gm23349, Rab3gap2, Gm37272, Rrp15, ENSMUSG00000097784, ENSMUSG00000104394, Gm37896, Esrrg, Ptpn14, Smyd2, Gm23153, ENSMUSG00000106474, Tatdn3, Nsl1,
Rcor3, Gm10516, Gm37055, Syt14, A130010J15Rik, Plxna2, Cd34, ENSMUSG00000103867, Esr1, Nup43, Rab32, Fbxo30, Gm48697, Utrn, Fuca2, Aig1, ENSMUSG00000019865, Vta1, Gm47710, Gm47771, Txlnb, Gm20655, Abracl, Mtfr2, Gm17230,
Myb, ENSMUSG00000110967, H60b, ENSMUSG00000097705, ENSMUSG00000112397, Dse, ENSMUSG00000046463, Marcks, Ccn6, Gm22105, Slc60a2b, ENSMUSG00000097890, Slc60a2a, Gm25613, Rpf2, Mettl24, Gpr6, Fig4, Ak9, Smpd2, Ppil6, Sobp, 9030612E09Rik, 1700027J07Rik, Gm47388,
Prep, Popdc3, Gm15934, Gcc2, ENSMUSG00000091184, Psap, ENSMUSG00000112592, Eif4ebp2, Supv3l1, 4930507D05Rik, Rufy2, Herc4, ENSMUSG00000045391, Sirt1, Lrrtm3, Gm28139, Fam13c, Ggt5, Gstt2, Mif, Prmt2, Krtap10-34, Cfap410, Bsg, Cbarp,
Pwwp3a, ENSMUSG00000089228, Csnk1g2, Timm13, Zbtb7a, Matk, Dohh, Mir1191b, Nfic, Tle5, Tle6, Zfp873, Spata31h1, 1500009L16Rik, Tcp11l2, Ric8b, Cry1, Gm48476, Gm29807, Gm48144, Utp20, Slc5a8, Scyl2, 1500026H17Rik, Slc25a3,
Rmst, Nr2c1, Gm16155, Tmcc3, Mir7211, Plxnc1, Cradd, Socs2, Nudt4, 4930556N09Rik, Lum, ENSMUSG00000111923, Dusp6, Tmtc2, Gm15663, Acss3, Myf5, Myf6, Otogl, Syt1, Gm47864, Gm47865, Caps2, D630029K05Rik, Best3,
Gm32235, Gm4065, Irak3, Mir763, ENSMUSG00000112871, Srgap1, Rxylt1, ENSMUSG00000112237, Os9, Lrp1, ENSMUSG00000087163, Stat2, Cnpy2, Cs, Esyt1, Rab5b, Gdf11, Gm18755, Gm31793, Pla2g3, Zmat5, Uqcr10, Kremen1, Nudcd3, A730071L15Rik,
Igfbp1, Gm36954, Grb10, ENSMUSG00000084347, Gm37439, ENSMUSG00000096061, Zrsr1, Fam161a, ENSMUSG00000104783, Prorsd1, ENSMUSG00000085165, Gm12107, Gm12120, Slit3, Adra1b, Cyfip2, ENSMUSG00000082250, Gm25296, Trim7, Gm16170, Gm26542, Rufy1, Zfp2, Phykpl, Nhp2,
Rmnd5b, Sec24a, Sar1b, Vdac1, 9530068E07Rik, Aff4, Uqcrq, Shroom1, Gm74490, Il4, Irf1, ENSMUSG00000082380, Slc22a21, Acsl6, Fnip1, Rapgef6, Sparc, G3bp1, Gria1, 4933424L21Rik, Faxdc2, Gm12246, Gemin5, Lypd9, Or11l3,
Zfp39, ENSMUSG00000086063, H2bc27, Trim17, H2ac25, H2bc26, ENSMUSG00000106175, Trim11, 2310058D17Rik, Flcn, ENSMUSG00000087249, ENSMUSG00000088950, Med9, Med9os, Gm12265, ENSMUSG00000098349, Dhrs7b, Rnf112, B9d1, ENSMUSG00000060808, Akap10, Pigl, Cdrt4os1, Tekt3, Myocd,
2310065F04Rik, Usp43, Gm12305, Arhgef15, Atp1b2, Sat2, Fxr2, Nlgn2, Tmem256, Kctd11, Dlg4, Bcl6b, Gm21988, Rnasek, Alox12, Chrne, Gm12319, Eno3, Zfp3, Rpain, Nup88, 9230020A06Rik, Pimreg, Xaf1, Fbxo39,
Haspin, P2rx5, Ctns, Shpk, Trpv1, Pafah1b1, Dph1, Mir22hg, Tlcd2, Rilp, Myo1c, Crk, Ywhae, Nxn, Nsrp1, Mir423, Ankrd13b, Trp53i13, Taok1, Nufip2, Rpl23a, ENSMUSG00000065676, Pigs, Unc119, Slc13a2,
Mir193a, Rhbdl3, 5530401A14Rik, Lig3, Gm11423, Rffl, AA465934, Taf15, Ddx52, Ca4, Usp32, Brip1, Brip1os, Rad51c, Tex14, ENSMUSG00000095969, Supt4a, Cox11, Stxbp4, B230206L02Rik, Ankrd40cl, Luc7l3, Cacna1g, Epn3, Mrpl27,
Eme1, Itga3, Dlx4, Dlx4os, B4galnt2, Mir196a-1, Hoxb9, Cdk5rap3, D030028A08Rik, Sp2, Gm11573, Pcgf2, Psmb3, Cacnb1, Gm11629, Stac2, Fbxl20, Psmd3, Nr1d1, Krt10, Gm11940, Mir7116, Ghdc, Stat5b, Cavin1,
Mir6928, Psmc3ip, Rundc1, Gm27029, Ptges3l, Ifi35, Nbr1, Brca1, Rdm1, ENSMUSG00000065767, ENSMUSG00000065944, Dusp3, Cfap97d1, Nags, ENSMUSG00000087339, Hdac5, Mir8101, Hrob, Rundc3a, Fam171a2, 2410004I01Rik, Nmt1, ENSMUSG00000092371, Spata32, Map3k14,
ENSMUSG00000078635, Plekhm1, Wnt3, Arf2, Myl4, Mrc2, Cyb561, Gm9910, Ftsj3, Psmc5, Gm23645, Tcam1, Prr29, Polg2, Kpna2, Prkca, Rgs9, Map2k6, Kcnj16, 4732490B19Rik, Sstr2, ENSMUSG00000085844, ENSMUSG00000083769, Grb2, Unk,
Wbp2, Trim47, ENSMUSG00000104857, Gm26413, Zacn-ps, Sphk1, Sphkos, ENSMUSG00000078586, Jmjd6, Mettl23, ENSMUSG00000086902, Lgals3bp, Card14, Rnf213, ENSMUSG00000085501, Ppp1r27, Ccdc57, Slc16a3, Cybc1, Fn3krp, Fn3k, Qtgal, Ptchd3, Gm15643, Kif3c,
Efr3b, Itsn2, Hs1bp3, 5033421B08Rik, Gm47391, Ttc32, 1700022H16Rik, 7420701I03Rik, Gm35208, Gm35298, Gm4804, Mir6387, Lpin1, Slc66a3, Hpcal1, ENSMUSG00000113669, Gm47713, Mir6538, Rps7, Adi1, Gm19056, Gm18622, Dgkb, Dock4, ENSMUSG00000113420,
Dnajb9, Mir5627, Stxbp6, Cfl2, ENSMUSG00000113209, Ppp2r3c, Prorp, Trappc6b, Pnn, ENSMUSG00000113429, Lrfn5, 5830428M24Rik, ENSMUSG00000088686, ENSMUSG00000113572, Daam1, Gpr135, Rtn1, Gm34016, Gm11042, ENSMUSG00000113031, Esr2, ENSMUSG00000112784, Zbtb25, Hspa2, 4930426I24Rik,
Sptb, Gpx2, Rad51b, Zfyve26, ENSMUSG00000111933, Mir3067, Sipa1l1, Gm48242, Dcaf4, Rnf113a2, Isca2, Npc2, Pgf, Mlh3, Ttll5, Erg28, 4732487G21Rik, Esrrb, Pramel51, Gm40538, Foxn3, Gm26839, Gm10433, Calm1, ENSMUSG00000114113,
Serpina11, Atg2b, Gskip, Gm16086, Meg3, Gm34785, Gm26912, Tnfaip2, Coa8, Bag5, Gm38123, Adss1, Crip2, Zfp386, Rapgef5, ENSMUSG00000096107, ENSMUSG00000093010, Akr1c14, Klf6, Zmynd11, Gm47405, Tbce, ENSMUSG00000097806, Vps41, Gpx6,
Zkscan4, ENSMUSG00000105014, H4c12, H4c9, Zfp322a, ENSMUSG00000113440, H2ac10, ENSMUSG00000105109, H3c8, H3c7, H2bc9, H3c4, H2bc6, ENSMUSG00000080741, H4c2, ENSMUSG00000075029, H3c1, Gm22013, Ripor2, Gm11348, Sox4, Exoc2, ENSMUSG00000056257, Gm11373, ENSMUSG00000087276,
ENSMUSG00000083149, Wrnip1, Gm47157, Eci3, Gm40910, Gm47217, 4930529N20Rik, Fars2, Lyrm4, ENSMUSG00000100022, ENSMUSG00000114800, Gm47039, Mcur1, Gm23117, Gm47781, Gm47805, Gm47448, Kif13a, Dek, ENSMUSG00000114681, Rnf144b, Gm47554, Shc3, Gm37872, ENSMUSG00000113737,
Drd1, 4833439L19Rik, Higd2a, Nop16, Rab24, B230219D22Rik, Cxcl14, Tgfbi, Smad5, ENSMUSG00000098614, 1700066J03Rik, ENSMUSG00000077428, ENSMUSG00000114234, Slc28a3, Spata31d1e, Zfp1008, ENSMUSG00000095020, ENSMUSG00000096098, Ptch1, ENSMUSG00000102282, Gm30709, Cdc14b, Prxl2c, Ctsl, Gm31218,
Slc71a2, Zfp729a, ENSMUSG00000114923, Zfp273, Gm47656, ENSMUSG00000113573, ENSMUSG00000113909, Irx2, ENSMUSG00000093587, Lpcat1, Nkd2, Tppp, Gm15912, Cep72, Zfp825, Gm49763, Gm23127, Arrdc3, Mef2c, Edil3, Hapln1, Tmem167, Xrcc4, Zcchc9, Fam151b,
Serinc5, Tent2, Jmy, Lhfpl2, F2rl1, Poc5, Hexb, 5330416C01Rik, Gm47577, 2310005E17Rik, Tmem174, 4933416M06Rik, Cwc27, Srek1ip1, ENSMUSG00000042590, Gm15326, Gm15322, ENSMUSG00000086092, Slc38a9, Gm37907, Mocs2, Pelo, Parp8, ENSMUSG00000072723, Gm26661,
Psmd6, Gng2, Ppp3cb, 1810062O18Rik, Usp54, ENSMUSG00000099966, Myoz1, Ndst2, Vcl, ENSMUSG00000114875, Kat6b, Samd8, Gm52992, Gm47909, Gm18578, Pde12, ENSMUSG00000096052, Mir7672, Il17rd, Gm18072, Tkt, Stimate, Nt5dc2, Capn7, Hacl1,
Btd, Gm49387, A630023A22Rik, Bmpr1a, Ldb3, Gm49024, Tspan14, Mapk1ip1l, ENSMUSG00000114977, ENSMUSG00000021846, ENSMUSG00000087756, Armh4, Gm37194, Parp2, Rpph1, Osgep, Apex1, Rnase12, Ndrg2, Chd8, Gm43766, Gm30214, Trdv1, Oxa1l, Ngdn,
Thtpa, Irf9, Adcy4, Nfatc4, Cma2, Mcpt-ps1, Il17d, Lats2, Gm49361, Micu2, ENSMUSG00000097303, Setdb2, Mtmr6, ENSMUSG00000101797, Gm47810, Mipep, Mipepos, Kcnrg, Dleu2, ENSMUSG00000097997, ENSMUSG00000098626, Rnaseh2b, Ints6, Fam167a, Gm41177,
Esco2, Ephx2, ENSMUSG00000114697, Tnfrsf10b, ENSMUSG00000114446, Reep4, Xpo7, Gm16549, Gm18683, Rubcnl, Gtf2f2, ENSMUSG00000115092, 1700108F19Rik, Vwa8, Gm49028, Cnmd, Gm32815, Diaph3, Dach1, Klf5, Gm22970, ENSMUSG00000092664, Gm48971, Gm37495, Gpc6,
Uggt2, Gm16835, Farp1, Gpr18, Prkaa1, Rictor, Egflam, Gm16029, Slc1a3, Ranbp3l, ENSMUSG00000095516, Gm49685, Cdh18, Gm48996, ENSMUSG00000089639, Fbxl7, Ropn1l, Gm49208, Matn2, Cox6c, Spag1, Gm49311, Gm49097, Rspo2, Ebag9,
Rad21, Aard, Taf2, Deptor, Gm9920, 9130401M01Rik, Rnf139, Gm49356, Mtss1, Zfp572, Gm49498, Myc, Gm46499, Adcy8, Phf20l1, Ptk2, Gm49066, Mroh5, Adgrb1, Ly6g2, Rhpn1, Sack1h, Nrbp2, Smpd5, Cyc1,
Zfp7, Gm49527, Commd5, Gm35933, Gm49540, Eif3d, C1qtnf6, Nol12, ENSMUSG00000092494, Ddx17, Atf4, Rps19bp1, 8430426J06Rik, Tob2, Gm49476, Polr3h, Srebf2, Gm49503, Smdt1, Rrp7a, Poldip3, Rnu12, Cyb5r3, Arfgap3, Samm50,
Arhgap8, Gm20556, Phf21b, 5031439G07Rik, Gm23517, Cerk, ENSMUSG00000086424, Tafa5, Ncaph2, Lmf2, Tymp, ENSMUSG00000097068, ENSMUSG00000116237, Nell2, Senp1, ENSMUSG00000097150, Zfp641, Adcy6, Cacnb3, Rnd1, Fkbp11, Tuba1c, Kcnh3, ENSMUSG00000115856, Gm49495,
Tmt1a, Tfcp2, ENSMUSG00000090062, Scn8a, Krt7, Gm671, Gm49424, ENSMUSG00000105682, ENSMUSG00000105236, Gm9918, Slc61a1, Pcbp2, ENSMUSG00000099099, Hoxc11, Smug1, Zfp263, Or2c1, Zfp174, Naa60, Gm20695, Coro7, Hmox2, Nagpa, ENSMUSG00000087168, Usp7,
Nubp1, Tnp2, Snn, Rsl1d1, 2610020C07Rik, Gm33155, Myh11, Dnm1l, Ypel1, Ube2l3, Hic2, Gm49573, Ranbp1, Gnb1l, Rtl10, Yeats2, Tmem41a, Eif4a2, Gm49515, Rtp2, Mb21d2, Plaat1, Atp13a5, 9030404E10Rik, ENSMUSG00000097621,
Atp13a3, Gm49546, Slc51a, Fyttd1, Slc12a8, Itgb5, Hacd2, ENSMUSG00000116840, Pdia5, Fam162a, Mix23, Iqcb1, Golgb1, Gm49599, Fbxo40, Popdc2, Arhgap31, Tigit, ENSMUSG00000093134, Boc, Mir3081, Tmprss7, Gm15638, Ift57, ENSMUSG00000022639,
Nfkbiz, Gm49579, Ftdc2, Chmp2b, Cadm2, Gm49591, Rwdd2b, Bach1, ENSMUSG00000116885, Gm49704, Cfap298, ENSMUSG00000116607, Ifnar1, Ifngr2, Tmem50b, ENSMUSG00000085337, Smim11, Rcan1, Gm30695, Cldn14, Gm48978, Dyrk1a, Gm31641, 1600002D24Rik, Lca5l,
Sh3bgr, A630089N07Rik, Dynlt1c, Rsph3a, Gm1604a, Sft2d1, 4930506C21Rik, Gm49987, ENSMUSG00000116860, Gm34684, ENSMUSG00000117227, Gm37332, Gm49962, Map3k4, 4732491K20Rik, Airn, Igf2r, ENSMUSG00000089525, ENSMUSG00000092913, Acat2, Tcte2, Gm49936, Gm34567, Gm5091, Fam120b,
Prdm9, BC002059, Gm6712, Mir99b, ENSMUSG00000092799, Mirlet7e, Mir125a, Spaca6, Ppp2r1a, Gm49761, Zfp160, Zfp51, Gm49691, Zfp948, Zfp760, ENSMUSG00000098164, Tnfrsf12a, Cldn6, Rnps1, D330041H03Rik, Eci1, Tsc2, Nthl1, Tbl3, Hagh,
Fahd1, Nme3, Ube2i, Sox8, Cerox1, Mcrip2, Wfikkn1, Pigq, Mrpl28, Ggnbp1, Bak1, Gm10505, Smim29, ENSMUSG00000116884, Pacsin1, Snrpc, Bltp3a, Gm49802, ENSMUSG00000117263, Anks1, Scube3, Rpl10a, Gm49889, Tulp1, Fkbp5,
Armc12, Gm41506, Mapk14, Kctd20, ENSMUSG00000117080, Stk38, Cdkn1a, ENSMUSG00000117050, Cpne5, Mtch1, Umodl1, U2af1, Hsf2bp, Gm50127, Ephx3, Brd4, Gm26549, Wiz, ENSMUSG00000084600, Zfp799, Gm50050, Kifc1, Rps18, Vps52, H2-K2,
ENSMUSG00000092512, Col11a2, H2-DMa, H2-Eb1, ENSMUSG00000092415, Tsbp1, ENSMUSG00000082103, Agpat1, Ehmt2, Hspa1b, Clic1, ENSMUSG00000096022, Csnk2b, Gpank1, D17H6S53E, Gm20522, Bag6, Atp6v1g2, Nfkbil1, Ier3, Dhx16, ENSMUSG00000092368, ENSMUSG00000092317, Trim39, Ppp1r11,
Polr1has, Polr1h, Gabbr1, Adgrf5, Tdrd6, Cdc5l, B230354K17Rik, Polr1c, Lrrc73, Abcc10, Cul9, Bicral, Trerf1, Tomm6, Tomm6os, Tfeb, Mdfi, Nfya, Oard1, Tspo2, Mocs1, Gm20540, Kif6, Satb1, Zfp119b,
Chaf1a, Kdm4b, Dus3l, Nudt12os, 4930405O22Rik, AU016765, Ndufv2, Ptprm, Arhgap28, ENSMUSG00000117053, Dlgap1, Gm20703, Gm49902, Gm18738, Xdh, Dpy30, Prkd3, Qpct, Sos1, Rpl21-ps7, ENSMUSG00000117611, Gm24492, Abcg8, Abcg5, Rhoq,
C330024C12Rik, Stpg4, Gm30794, ENSMUSG00000117486, Msh2, Crem, Map3k8, 4833419F23Rik, Gm50096, Mtpap, Gm50065, Epc1, Gm7523, Greb1l, Gm50069, ENSMUSG00000117536, Zfp521, Taf4b, E430002N23Rik, ENSMUSG00000084643, Gm15328, Trappc8, Garem1, Dtna, Mapre2,
Fhod3, ENSMUSG00000054745, Myo7b, Apc, Gm10548, Pkd2l2, Brd8, Kif20a, Fam53c, Prob1, ENSMUSG00000065145, Pcdhac2, Gm10544, ENSMUSG00000118257, Fgf1, Tmed7, Eif1a, Cdo1, Gm49973, Gm50229, Ftmt, Zfp474, Sncaip, Gm19466, Csnk1g3,
ENSMUSG00000104521, Gramd2b, Phax, Aldh7a1, ENSMUSG00000118153, Lmnb1, Ctxn3, Gm4841, F830016B08Rik, Synpo, Camk2a, Slc6a7, Hmgxb3, Txnl1, Wdr7, Gm24504, Alpk2, Zfp532, Gm50234, Impa2, Afg3l2, Mapk4, Gm9925, Lipg, Dym,
2010010A06Rik, Zbtb7c, ENSMUSG00000118294, Ier3ip1, ENSMUSG00000117732, Ark2n, ENSMUSG00000056682, Haus1, Pstpip2, Epg5, ENSMUSG00000095883, D330025C20Rik, Gm47272, Gm50293, Mir5112, Gm50419, Gm37216, Dipk1c, ENSMUSG00000089760, ENSMUSG00000088070, ENSMUSG00000089744, Socs6, Cpt1a, Chka, ENSMUSG00000082848,
Ndufv1, Cabp2, Cdk2ap2, Tmem134, Aip, Carns1, Rad9a, Gm30082, Clcf1, ENSMUSG00000093346, ENSMUSG00000117873, Grk2, Rbm4, Ccs, Ccdc87, Mrpl11, Rab1b, Pacs1, Gal3st3, ENSMUSG00000117807, Fibp, Efemp2, Malat1, Slc22a20, Capn1,
Vps51, Snx15, Ppp2r5b, Gm14968, Esrra, Mark2, Slc3a2, Gm25855, Gm25894, ENSMUSG00000108414, Tmem223, Zbtb3, Hnrnpul2, Ttc9c, Ints5, Gm50345, Fth1, Fen1, Tmem258, Tmem132a, Prpf19, Ms4a2, Rfk, Trpm3, 2410080I02Rik,
Entrep1, Fxn, Rln1, Cd274, Uhrf2, Cstf2t, Rnls, Ankrd1, ENSMUSG00000114235, Ppp1r3c, Pde6c, Fra10ac1, ENSMUSG00000089545, ENSMUSG00000114796, Arhgap19, Got1, Slc25a28, BC037704, Dnmbp, 4933403J19Rik, ENSMUSG00000117848, ENSMUSG00000100417, Gm29594, Btrc, ENSMUSG00000114673,
Fbxw4, Nolc1, Pitx3, Nfkb2, Sh3pxd2a, Mir8090, Gm26629, AA387883, ENSMUSG00000117768, 4833407H14Rik, Gm50393, Acsl5, Gm50135, Dclre1a, Nhlrc2, Ccdc186, Afap1l2, Ablim1, Gm50271, Spmip5, Slc18a2, Gm29261, Rab11fip2, ENSMUSG00000091378, Nanos1,
Csf2ra, Celf2, Il15ra, Gm37160, Rsu1, Gm13270, Cubn, Vim, St8sia6, Nebl, 4921504E06Rik, Gad2, Ehmt1, Arrdc1, Gm53031, Gm13387, Rnf224, Npdc1, Phpt1, Lcn11, Surf2, Surf1, Rxra, Tsc1, Ak8,
Spaca9, Prrt1b, Urm1, 1700001O22Rik, Tor1a, BC005624, Usp20, Aif1l, Ciz1, Eng, Sh2d3c, Gm23546, ENSMUSG00000089596, Mvb12b, Gapvd1, Hspa5, Glt6d2, Ggta1, ENSMUSG00000106994, Pdcl, Golga1, Scai, Lrp1b, Tnfaip6, Neb,
ENSMUSG00000025201, Arl6ip6, Prpf40a, Tanc1, Gm13574, Gm13571, Gm13580, Dpp4, Galnt3, Gm28638, Klhl23, Sp5, Chrna1os, Chn1os1, Hoxd8, Hoxd3, ENSMUSG00000082152, Dusp19, Nup35, Zswim2, Selenoh, Med19, Tmx2, Gm28635, Zdhhc5,
Timm10, Ssrp1, Or4a80, Kbtbd4, Ndufs3, Ptpmt1, ENSMUSG00000091037, Arfgap2, Ckap5, Mir6999, Pex16, Tspan18, Mir7001, Accs, Gm10800, Prr5l, Commd9, Gm13869, A930018P22Rik, Cstf3, Dnajc24, ENSMUSG00000074981, Gm20638, Lin7c, Fibin,
ENSMUSG00000096006, Aqr, Meis2, ENSMUSG00000045339, Knl1, Pla2g4b, Tgm5, B2m, Duoxa2, Duox2, Shf, ENSMUSG00000081219, Itpripl1, Snrnp200, 1810024B03Rik, Ciao1, Tmem127, Stard7, ENSMUSG00000103957, Mtln, Spdye4c, Anapc1, Tmem87b, Zc3h8, Chchd5,
Mir6339, Ebf4, Tmem239, Atrn, ENSMUSG00000085566, Hspa12b, Adra1d, Slc23a2, Gm14051, Tmem230, Plcb4, Ism1, ENSMUSG00000085071, Ndufaf5, Esf1, ENSMUSG00000074763, Ovol2, Zfp133-ps, Cstdc2, Zfp937, 3300002I08Rik, Zfp442, Bcl2l1, Tpx2, Dusp15,
Pdrg1, Tm9sf4, Mapre1, Cdk5rap1, Cbfa2t2, Actl10, E2f1, ENSMUSG00000085483, Map1lc3a, Rbm39, Manbal, Ctnnbl1, Mir7685, Bpi, Ralgapb, ENSMUSG00000104628, Mafb, Sgk2, Sys1, ENSMUSG00000086179, Pltp, Pcif1, Slc35h1, Eya2, ENSMUSG00000085274,
Zmynd8, ENSMUSG00000092796, Gm11467, Cse1l, Ptgis, Ripor3, Gm14236, Mocs3, Dpm1, ENSMUSG00000093752, Cyp24a1, Pfdn4, Gm14266, Rab22a, Ppp4r1l-ps, Gm14371, Gnas, Taf4, 4921531C22Rik, Rbbp8nl, Mir124a-3, Chrna4, Fndc11, Gmeb2, Hnf4g,
Zc2hc1a, Tpd52, Zbtb10, Pag1, Gm37421, Ythdf3, Cyp7b1, Gm37979, Crh, Gm29137, Naaladl2, Mynn, Lrrc34, Lrriq4, Kcnmb2, Pex5l, Gm24780, ENSMUSG00000106584, Il2, Gm43484, Abhd18, 6430590A07Rik, Larp1b, ENSMUSG00000105258, ENSMUSG00000105297
